Organism: Homo sapiens
Source: Rat Genome Database disease ontology annotations
Evidence codes: EXP inferred from experiment; IAGP association of genotype and phenotype

Genes annotated directly (200):
- ABCC9: IAGP from ClinVar PMID:22608503
- ACAN: IAGP from ClinVar PMID:25741868
- ACTB (actin beta): IAGP from ClinVar PMID:25741868
- ADCY5: IAGP from ClinVar PMID:11310626
- ALOXE3: IAGP from ClinVar PMID:16116617
- AMER1: IAGP from ClinVar PMID:19079258
- APC: IAGP from ClinVar PMID:17963004
- ARID1B: IAGP from ClinVar; IAGP from ClinVar PMID:23929686
- ASH1L: IAGP from ClinVar; IAGP from ClinVar PMID:25741868
- ASXL2: IAGP from ClinVar PMID:27693232
- ATAD3A: IAGP from ClinVar PMID:33023636
- ATN1: IAGP from ClinVar PMID:30827498
- ATP8A2: IAGP from ClinVar PMID:25741868
- B9D1: IAGP from ClinVar PMID:17576681
- BCL11A: IAGP from ClinVar PMID:25741868
- BCL11B: IAGP from ClinVar PMID:18199763
- BMP2: IAGP from ClinVar PMID:25741868
- BMP4: IAGP from ClinVar PMID:19249007
- BRAF: IAGP from ClinVar PMID:16439621
- BRSK2: IAGP from ClinVar PMID:30879638
- C12orf57: IAGP from ClinVar PMID:21937992
- CACNA1E: IAGP from ClinVar PMID:17660294
- CACNA1G: IAGP from ClinVar PMID:25741868
- CAMK2A: IAGP from ClinVar PMID:25741868; IAGP from ClinVar PMID:28135719
- CAPRIN1: IAGP from ClinVar PMID:25741868
- CCND2: EXP from CTD PMID:29642246; IAGP from ClinVar; IAGP from ClinVar PMID:24705253; 1 more
- CHD1: IAGP from ClinVar PMID:25741868
- CHD2: IAGP from ClinVar PMID:23708187
- CHD3: IAGP from ClinVar PMID:25741868
- CHD4 (chromodomain helicase DNA binding protein 4): IAGP from ClinVar PMID:25741868
- CHD8: EXP from CTD PMID:24998929; IAGP from ClinVar PMID:22495309; IAGP from ClinVar PMID:25741868
- CHRNB2: IAGP from ClinVar PMID:28492532
- CIC: IAGP from ClinVar; IAGP from ClinVar PMID:25741868
- CLCN7: IAGP from ClinVar PMID:25741868
- CLTC: IAGP from ClinVar PMID:25741868
- CNKSR2: IAGP from ClinVar PMID:25741868
- CNTNAP1: IAGP from ClinVar PMID:25741868
- COL1A2: IAGP from ClinVar PMID:11288717; IAGP from ClinVar PMID:17078022
- COL6A1: IAGP from ClinVar PMID:25741868
- COL6A3: IAGP from ClinVar PMID:28492532
- CPAMD8: IAGP from ClinVar PMID:25741868
- CPLANE1: IAGP from ClinVar PMID:24178751; IAGP from ClinVar PMID:25741868
- CREBBP: IAGP from ClinVar; IAGP from ClinVar PMID:25741868
- CSF1R: IAGP from ClinVar PMID:22197934
- CTSK: IAGP from ClinVar PMID:24767306
- CUX1: IAGP from ClinVar PMID:25741868
- DDX3X (DEAD-box helicase 3 X-linked): IAGP from ClinVar PMID:22722829; IAGP from ClinVar PMID:25741868
- DNAH11: IAGP from ClinVar PMID:25741868
- DNMT3A: IAGP from ClinVar PMID:25741868
- DYM: IAGP from ClinVar PMID:12491225
- DYNC2I1: IAGP from ClinVar PMID:25741868
- ECHS1: IAGP from ClinVar PMID:25741868
- EP300: IAGP from ClinVar PMID:25741868
- FAM177A1: IAGP from ClinVar; IAGP from ClinVar PMID:25741868
- FBN1 (fibrillin 1): IAGP from ClinVar PMID:25741868
- FBN2 (fibrillin 2): IAGP from ClinVar PMID:28492532
- FBXW11: IAGP from ClinVar PMID:25741868
- FGD1: IAGP from ClinVar PMID:11093277
- FGFR2: IAGP from ClinVar PMID:10067911; IAGP from ClinVar PMID:11781872; IAGP from ClinVar PMID:24127277
- FGFR3: IAGP from ClinVar PMID:10053006; IAGP from ClinVar PMID:10607835; IAGP from ClinVar PMID:20301540
- FLNB (filamin B): IAGP from ClinVar PMID:25741868
- FOS: IAGP from ClinVar PMID:25741868
- FOXO4: IAGP from ClinVar PMID:25741868
- FOXP1: IAGP from ClinVar PMID:25741868; IAGP from ClinVar PMID:28492532
- FOXRED1: IAGP from ClinVar PMID:22200994
- FREM1: IAGP from ClinVar PMID:21507892; IAGP from ClinVar PMID:25741868
- GALNS: IAGP from ClinVar PMID:15235041
- GATA4: IAGP from ClinVar PMID:28492532
- GATAD2B: IAGP from ClinVar; IAGP from ClinVar PMID:25741868
- GJB2: IAGP from ClinVar PMID:10376574
- GLI3: IAGP from ClinVar PMID:25606469; IAGP from ClinVar PMID:25741868
- GNAS (GNAS complex locus): IAGP from ClinVar PMID:24982418; IAGP from ClinVar PMID:25741868
- GNB1: IAGP from ClinVar PMID:25741868
- GPC4: IAGP from ClinVar PMID:25741868
- GRIN2A: IAGP from ClinVar PMID:26467025
- GRIN2B (glutamate ionotropic receptor NMDA type subunit 2B): IAGP from ClinVar PMID:28492532
- H1-4 (H1.4 linker histone, cluster member): IAGP from ClinVar PMID:25741868
- H3-3B: IAGP from ClinVar PMID:28492532; IAGP from ClinVar PMID:33268356
- HEPACAM: IAGP from ClinVar PMID:21419380
- HUWE1 (HECT, UBA and WWE domain containing E3 ubiquitin protein ligase 1): IAGP from ClinVar PMID:25741868
- IDS: IAGP from ClinVar PMID:10215411; IAGP from ClinVar PMID:11858372
- IGSF1: IAGP from ClinVar PMID:25741868
- KAT6B: IAGP from ClinVar PMID:25741868
- KCNH1: IAGP from ClinVar PMID:25741868; IAGP from ClinVar PMID:28492532
- KCNT1: IAGP from ClinVar PMID:28492532
- KDM5B: IAGP from ClinVar PMID:25741868
- KDM5C: IAGP from ClinVar PMID:25741868
- KDM6B: IAGP from ClinVar; IAGP from ClinVar PMID:25741868
- KIF1A: IAGP from ClinVar PMID:25741868
- KIF7: IAGP from ClinVar PMID:16199547; IAGP from ClinVar PMID:19666503
- KMT2D: IAGP from ClinVar PMID:25741868
- KMT2E: IAGP from ClinVar; IAGP from ClinVar PMID:25741868
- KMT5B (lysine methyltransferase 5B): IAGP from ClinVar; IAGP from ClinVar PMID:25363768
- L1CAM: IAGP from ClinVar PMID:25741868
- LAMA2: IAGP from ClinVar PMID:18700894; IAGP from ClinVar PMID:28492532
- LRP2: IAGP from ClinVar PMID:24406863; IAGP from ClinVar PMID:25741868
- MAN2B1: IAGP from ClinVar PMID:15035660
- MAP1B: IAGP from ClinVar PMID:25741868
- MAP2K2: IAGP from ClinVar PMID:17366577
- MC4R: IAGP from ClinVar PMID:10199800; IAGP from ClinVar PMID:25741868
- MED12: IAGP from ClinVar PMID:25741868
- MED13: IAGP from ClinVar PMID:25741868
- MORC4: IAGP from ClinVar PMID:25741868
- MPZ: IAGP from ClinVar PMID:10214757
- MRPS34: IAGP from ClinVar PMID:25741868
- MT-CYB: IAGP from ClinVar PMID:28027978
- MT-ND4: IAGP from ClinVar PMID:28027978
- MTO1: IAGP from ClinVar PMID:22608499
- MTOR: IAGP from ClinVar PMID:23636326; IAGP from ClinVar PMID:25741868
- MYH10: IAGP from ClinVar PMID:25741868
- MYMK: IAGP from ClinVar PMID:25741868
- MYT1L: IAGP from ClinVar PMID:25741868
- NEXMIF: IAGP from ClinVar PMID:25741868; IAGP from ClinVar PMID:28492532
- NF1: IAGP from ClinVar; IAGP from ClinVar PMID:10712197; IAGP from ClinVar PMID:25741868; 1 more
- NFIA (nuclear factor I A): IAGP from ClinVar; IAGP from ClinVar PMID:25741868
- NFIB: IAGP from ClinVar PMID:25741868
- NFIX: IAGP from ClinVar PMID:25741868; IAGP from ClinVar PMID:29897170
- NONO: IAGP from ClinVar PMID:25741868
- NRAS: IAGP from ClinVar PMID:17332249; IAGP from ClinVar PMID:23334668
- NSD1: IAGP from ClinVar; IAGP from ClinVar PMID:12464997; IAGP from ClinVar PMID:15742365; 2 more
- OGT: IAGP from ClinVar PMID:12724313; IAGP from ClinVar PMID:25741868
- OPHN1: IAGP from ClinVar; IAGP from ClinVar PMID:25741868
- PDCD10: IAGP from ClinVar PMID:24689081
- PEX6: IAGP from ClinVar PMID:25741868
- PHF6: IAGP from ClinVar PMID:25741868
- PIK3CA: IAGP from ClinVar; IAGP from ClinVar PMID:16822308; IAGP from ClinVar PMID:17376864; 8 more
- PIK3R2: IAGP from ClinVar PMID:25741868
- POLG (DNA polymerase gamma, catalytic subunit): IAGP from ClinVar PMID:11431686
- PPFIA3: IAGP from ClinVar PMID:25741868
- PPP2R1A: IAGP from ClinVar PMID:25741868
- PPP2R5C (protein phosphatase 2 regulatory subunit B'gamma): IAGP from ClinVar PMID:25741868
- PPP2R5D: IAGP from ClinVar; IAGP from ClinVar PMID:25741868
- PRICKLE1: IAGP from ClinVar PMID:25741868
- PRR12: IAGP from ClinVar; IAGP from ClinVar PMID:25741868
- PRSS12: IAGP from ClinVar PMID:25741868
- PSMD12: IAGP from ClinVar PMID:25741868
- PTCH1: IAGP from ClinVar PMID:11457640; IAGP from ClinVar PMID:16301862; IAGP from ClinVar PMID:25741868
- PTEN: IAGP from ClinVar PMID:10555148; IAGP from ClinVar PMID:10772390; IAGP from ClinVar PMID:10866302; 14 more
- PTPN11: IAGP from ClinVar PMID:15520399
- PUF60: IAGP from ClinVar PMID:25741868
- RAB5C: IAGP from ClinVar PMID:25741868
- RAC1: IAGP from ClinVar PMID:25741868
- RAF1: IAGP from ClinVar; IAGP from ClinVar PMID:17603482
- RHOBTB2: IAGP from ClinVar PMID:25741868
- RIN2: IAGP from ClinVar PMID:25741868
- RINT1: IAGP from ClinVar PMID:25741868
- RNU5B-1: IAGP from ClinVar PMID:25741868
- ROBO1: IAGP from ClinVar PMID:25741868
- RPS6KA3: IAGP from ClinVar; IAGP from ClinVar PMID:25741868
- RRAS2: IAGP from ClinVar PMID:25741868
- RSPRY1 (ring finger and SPRY domain containing 1): IAGP from ClinVar PMID:25741868
- RYR1: IAGP from ClinVar PMID:10097181; IAGP from ClinVar PMID:23919265
- SATB2: IAGP from ClinVar PMID:25533962
- SCAMP5: IAGP from ClinVar PMID:25741868
- SCN1A: IAGP from ClinVar PMID:16199547
- SCN2A (sodium voltage-gated channel alpha subunit 2): IAGP from ClinVar PMID:25741868; IAGP from ClinVar PMID:31439038
- SCN8A: IAGP from ClinVar; IAGP from ClinVar PMID:25741868
- SDHA: IAGP from ClinVar PMID:20484225; IAGP from ClinVar PMID:25741868
- SETBP1: IAGP from ClinVar PMID:25741868
- SETD1A: IAGP from ClinVar PMID:25741868
- SGSH (N-sulfoglucosamine sulfohydrolase): IAGP from ClinVar PMID:25741868
- SH3TC2: IAGP from ClinVar PMID:17576681
- SHANK3: IAGP from ClinVar PMID:25741868
- SLC12A2 (solute carrier family 12 member 2): IAGP from ClinVar PMID:25741868
- SLC26A3: IAGP from ClinVar PMID:16199547
- SLC6A1 (solute carrier family 6 member 1): IAGP from ClinVar PMID:25741868
- SOX9: IAGP from ClinVar PMID:25741868
- SPTBN1: IAGP from ClinVar PMID:25741868
- STXBP1: IAGP from ClinVar; IAGP from ClinVar PMID:23858467; IAGP from ClinVar PMID:25741868
- SYNE1: IAGP from ClinVar PMID:25741868
- TAF1: IAGP from ClinVar PMID:25741868
- TANC2: IAGP from ClinVar PMID:25741868
- TBCK: IAGP from ClinVar PMID:25741868
- TBL1X: IAGP from ClinVar PMID:22050706
- TCF4: IAGP from ClinVar PMID:25741868; IAGP from ClinVar PMID:28492532
- TCF7L2: IAGP from ClinVar PMID:25741868
- TCIRG1: IAGP from ClinVar PMID:25741868
- TET3: IAGP from ClinVar PMID:25741868
- TNRC6B: IAGP from ClinVar PMID:25741868
- TPTE: IAGP from ClinVar PMID:26076356
- TRIP12: IAGP from ClinVar PMID:25741868
- TRIT1: IAGP from ClinVar PMID:25741868
- TSC2: IAGP from ClinVar PMID:18792920; IAGP from ClinVar PMID:25741868
- TUBB3: IAGP from ClinVar PMID:25741868
- UBA2: IAGP from ClinVar PMID:25741868
- UNC80: IAGP from ClinVar PMID:28492532
- USH2A: IAGP from ClinVar PMID:10729113; IAGP from ClinVar PMID:17085681; IAGP from ClinVar PMID:25741868
- USP9X: IAGP from ClinVar; IAGP from ClinVar PMID:25741868
- WAC: IAGP from ClinVar PMID:25741868
- WDFY3: IAGP from ClinVar PMID:25741868
- WDR20: IAGP from ClinVar PMID:25741868
- WFS1 (wolframin ER transmembrane glycoprotein): IAGP from ClinVar PMID:12955714
- WNT5A: IAGP from ClinVar PMID:25741868
- XYLT2: IAGP from ClinVar PMID:26027496
- YWHAE: IAGP from ClinVar PMID:25741868
- ZBTB20: IAGP from ClinVar; IAGP from ClinVar PMID:25741868
- ZMYND11: IAGP from ClinVar PMID:25217958
- ZNF292: IAGP from ClinVar PMID:25741868
- ZNF592: IAGP from ClinVar PMID:25741868
- ZSWIM6: IAGP from ClinVar PMID:25741868

Genes annotated directly: IAGP from ClinVar (44):
ADGRG1, ADNP, AFF2, AGMO, ALG13, ARID1A, ARID2, ARX, BAZ2B, BRWD3, CHAMP1, CLCN4, COL1A1, CTCF, CUL4B, DSCAM, DYNC1H1, EZH2, FIBP, FMR1, GDI1, GLDC, GTF2I, HECW2, HERC2,
HNMT, KANSL1, KAT6A, KMT2A, LRP1B, MAGEL2, MED13L, NHS, NOTCH1, NRXN1, PCDH19, PHF21A, RET, SETD5, SIN3A, SLC16A1, SNX14, SON, SYN1

Further genes annotated to more specific terms (32):
BAZ1A, CSGALNACT1, EGFR, ERC1, EXT2, FANCB, GJA5, GJA8, GRIN1, HERC1, HSPG2, KLLN, KRAS, MAX, MICOS13, MITF, MYCN, NTNG2, PAK1, PIK3R1, RIT1, RNF125, RNF135, RPS6, SALL1,
SETD2, SPIN4, STRADA, TBC1D7, TRIO, ZBTB7A, ZIC3

Disease: Macrocephaly
A congenital abnormality in which the occipitofrontal circumference is greater than two standard deviations above the mean for a given age. It is associated with HYDROCEPHALUS; SUBDURAL EFFUSION; ARACHNOID CYSTS; or is part of a genetic condition (e.g., ALEXANDER DISEASE; SOTOS SYNDROME).
Identifier: DOID:9003816
Synonyms: Macrocephalies; Megacephalies; Megacephaly; Megalencephalies; Megalencephaly; Megalocephalies
Parent terms: is a Malformations of Cortical Development, Group I; is a Craniofacial Abnormalities
Child terms with annotated genes: Cowden syndrome 1 (5); chromosome 17q11.2 deletion syndrome (2); chromosome 1q21.1 deletion syndrome (2); syndromic X-linked intellectual disability Turner type (1); macrocephaly-autism syndrome (2); autosomal dominant intellectual developmental disorder 63 with macrocephaly (1); polyhydramnios, megalencephaly, and symptomatic epilepsy (1); Snijders Blok-Campeau syndrome (1); X-linked VACTERL association (5); non-syndromic X-linked intellectual disability 93 (1); Macrocephaly, Dysmorphic Facies, and Psychomotor Retardation (2); Intellectual Developmental Disorder with Autism and Macrocephaly (2); COLOBOMA, OSTEOPETROSIS, MICROPHTHALMIA, MACROCEPHALY, ALBINISM, AND DEAFNESS (1); Tenorio Syndrome (1); Macrocephaly, Alopecia, Cutis Laxa, and Scoliosis (1); Megalencephaly-Capillary Malformation-Polymicrogyria Syndrome (3); MACROCEPHALY, ACQUIRED, WITH IMPAIRED INTELLECTUAL DEVELOPMENT (1); MACROCEPHALY, NEURODEVELOPMENTAL DELAY, LYMPHOID HYPERPLASIA, AND PERSISTENT FETAL HEMOGLOBIN (1); Macrocephaly with Multiple Epiphyseal Dysplasia and Distinctive Facies (1); Intellectual Developmental Disorder with Behavioral Abnormalities and Craniofacial Dysmorphism with or without Seizures (2); Kniest Like Dysplasia Lethal (1); Macrocephaly/Megalencephaly Syndrome, Autosomal Recessive (1); THAUVIN-ROBINET-FAIVRE SYNDROME (1); Polydactyly-Macrocephaly Syndrome (1); Luscan-Lumish Syndrome (1); Megalencephaly-Polydactyly Syndrome (1); Hemimegalencephaly (11); SKELETAL DYSPLASIA, MILD, WITH JOINT LAXITY AND ADVANCED BONE AGE (1); SEIZURES, SCOLIOSIS, AND MACROCEPHALY SYNDROME (1); Intellectual Developmental Disorder with Macrocephaly, Seizures, and Speech Delay (2); Lui-Jee-Baron syndrome (1)
